chitin synthase activity
Xenopus tropicalis, Gene Ontology annotations

Catalysis of the reaction: UDP-N-acetyl-D-glucosamine + [->4)-N-acetyl-beta-D-glucosaminyl-(1-](n) = UDP + [->4)-N-acetyl-beta-D-glucosaminyl-(1-](n+1).

Identifier: GO:0004100
Parent terms: is a acetylglucosaminyltransferase activity
Aspect: molecular function
Evidence codes: IEA electronic annotation

Genes annotated directly (1):
- LOC105947355 (chitin synthase chs-2-like): enables, IEA
